Organism: Drosophila melanogaster
Source: Alliance of Genome Resources disease annotations
Evidence codes: IEA electronic annotation

Associated genes (3):
- CG31007 (uncharacterized protein): implicated via orthology, IEA based on CHCHD10 (Hsa), Chchd10 (Mmu), MIX17 (Sce)
- CG31008 (uncharacterized protein): implicated via orthology, IEA based on MIX17 (Sce)
- Chchd2 (Coiled-coil-helix-coiled-coil-helix domain containing 2): implicated via orthology, IEA based on CHCHD10 (Hsa), Chchd10 (Mmu), MIX17 (Sce)

Disease: isolated mitochondrial myopathy
A mitochondrial myopathy that is characterized by onset of proximal lower limb weakness and exercise intolerance in the first decade of life and that has material basis in heterozygous mutation in the CHCHD10 gene on chromosome 22q11.
Identifier: DOID:0081357
Synonyms: Autosomal dominant mitochondrial myopathy with exercise intolerance; IMMD; MITOCHONDRIAL MYOPATHY, ISOLATED, AUTOSOMAL DOMINANT
Parent terms: is a autosomal dominant disease; is a mitochondrial myopathy
